Organism: Mus musculus
Source: miEAA, miRTarBase mature

microRNAs (4):
mmu-miR-24-3p, mmu-miR-381-3p, mmu-miR-539-3p, mmu-miR-669f-3p

microRNA set: 2610008E11Rik
